Transcription factor: ZNF23 (zinc finger protein 23)
Species: Homo sapiens
Database: ChEA3 tissue library, colon
Content: genes co-expressed with the factor in samples of this tissue

Co-expressed genes (300):
AC093642.5, MRPS31P5, POLR1HASP, BMS1P1, BPHL, SLC25A51, ACYP2, ERICH6, ARMH4, LINC00680, SMIM8, SYT16, RP3-449O17.1, TMC3, CC2D2B, ZNF573, DET1, AC010980.2, TMEM191C, DNAAF4, TTC6, RP11-15B24.5, BP-2189O9.2, PABPC1L2A, RP11-480I12.9,
ZNF717, METTL21EP, NR2E3, RP11-504P24.3, LRRC74BNL, AAMDC, TPTEP1, IGSF22, L3HYPDH, LRRC7, RP11-111F5.5, SLC44A3-AS1, INSL6, KHDRBS2, TTC5, FADS2B, TIMM23B, RP11-755J8.1, ZNF345, SMIM26, RP11-145E5.5, AC002429.5, RPL23AP53, ANKRD20A17P, CCDC200,
PPP1R2, ADAT1, RP11-113D6.10, HERC2P4, RP11-167N24.3, ZNF705EP, ZSCAN5A, CDH9, RP11-454P7.3, SRP54-AS1, SEPTIN14P19, CCDC180, PKD1L3, IFT38, MLIP, DNM1P51, NKAPP1, IGSF5, HEATR4, ACSM5P1, CTD-2285G11.1, PRIM2, TMEM231, ZKSCAN7, SPAAR,
AC007875.2, MISFA, RP5-1173I20.1, MRPL46, ZBTB45P1, LRRC77P, SUGT1, PKD2L2, KRTAP5-11, BBOF1, CEP164P1, AMZ1, KIF27, RP1-274L7.4, CCDC196, ZNF559-ZNF177, RPL23AP82, RHEX, ATE1OSP, ANKFN1, CDC50CP, CYP2G1P, FAM182B, RP11-986G18.3, PEX5L,
ZNF512, LINC00674, AKTIP, RP11-381O7.3, RBMY2NP, RGS9, CNIH3, LASP1NB, PHF24, CTD-3105H18.18, MYLK4, SCN1A, OFD1P6Y, UPP2, PZP2P, FAM161B, RP11-340E6.1, AC005154.7, SETMAR, CCDC13, MYO1H, FGF14, ADAM20P1, RP11-52B19.10, RP11-475I24.9,
BPIFB9P, CCDC192, PDXDC2P, ULK4P3, GANC, LRRC37BP1, RP11-353N4.5, CHRFAM7A, TRIM26BP, SLC71A3P, DNAJB13, AK9, ZNF718, XX-CR54.1, BMS1P4, RP11-65B7.2, OR5BT1P, SERHL2, RP5-875O13.6, SLC12A5, CLEC20A, LGALS17A, UTS2B, SEC22B, FRG1HP,
CECR7, GRM3, BX004987.1, FER1L5, EXO5, RPL23AP87, CCDC144NL, FTCDNL1, LINC03124, CR848007.2, GNRHR, ADAMTS7P4, SGO1, SPDYE2B, CCDC179, RP11-586K12.13, UBE2Q2P16, PAQR7, ANKRD20A5P, RBFOX1, ZNF154, CMSS1, RPS3AP34, RP11-215A19.2, RP11-244E17.1,
GPATCH2L, ZNF19, CFAP47, AC000095.12, LLPH, KIF28P, UBE2Q2P2, RP5-1063M23.3, PPP2R2B, DFFB, ACSM4, AC092835.2, AGAP10P, ENPP7P1, BCORP1, LINC02881, CD99P1, RP11-440I14.4, RP11-252A24.2, CLVS2, CSNK1G1, ZNF785, HCG22, ALG14, R3HDML,
CTD-2649C14.1, SPINK13, CTD-2311M21.2, RP11-834C11.7, CHMP4A, ZC3H10, ANKRD30BP2, FBXO16, GRM5, BMS1P2, AKR1C8, RP11-508N22.9, EFCAB11, OR7E126P, GOLGA2P11, HSFY2, RP11-17M15.2, GOLGA2P8, CCDC148, ALG1L2, FBXL13, TUNAR, RFPL1, KRT6C, CYP4F23P,
AC006115.6, HDX, KIZ, HAUS2, SERTAD4BP, ANKRD18DP, RRN3P3, ZFP90, AC016582.2, ALG11, NYAP2, ZNF649, WEE2, SLC39A12, RP11-182J1.14, ZNF555, NBPF5P, RP5-937E21.8, SCN2A, AF001550.9, DPPA2P4, ERICH3, AC004381.8, RP11-100G15.10, DCP1A,
NUPR2, CASP8AP2, BP-21264C1.1, RP11-572F4.1, CFAP70, STPG4, FAM25BP, GS1-259H13.13, PDZK1P1, RP11-73B2.6, GFAP, CH17-472G23.2, ANKRD18CP, GUSBP1, GTF2IP12, RFPL2, HNRNPA1P62, METTL6, HEMK2, DLGAP2, PFN1P10, PMM2, KRT89P, RP11-260N14.1, XX-FW81066F1.2,
RP4-809F18.1, ZNF404, TDH, KCNK4, TTC36, FAM238A, RP11-1223D19.1, ENPP7P8, ERLEC1P1, USP9YP14, DASS-23B5.1, MRPL35P3, PARGP1, FAM86HP, AC009120.3, HOMER2, CTD-2207L17.1, ESRRAP2, PGA5, ZNF705A, AC010547.9, SMURF2P1, OR52H2P, RSU1P2, MBL3P
